Organism: Rattus norvegicus
Source: SMPDB, Enrichment Map gene sets
Note: members projected from human orthologs

Genes (25):
- Tbxas1 (thromboxane A synthase 1)
- Ptgs2 (prostaglandin-endoperoxide synthase 2)
- Ltc4s (leukotriene C4 synthase)
- Cyp4f4 (cytochrome P450, family 4, subfamily f, polypeptide 4)
- Ptgs1 (prostaglandin-endoperoxide synthase 1)
- Cyp2e1 (cytochrome P450, family 2, subfamily e, polypeptide 1)
- Cyp2b2 (cytochrome P450, family 2, subfamily b, polypeptide 2)
- Ptgds (prostaglandin D2 synthase)
- Ptgis (prostaglandin I2 synthase)
- Cyp4f17 (cytochrome P450, family 4, subfamily f, polypeptide 17)
- Gpx1 (glutathione peroxidase 1)
- Cyp4f18 (cytochrome P450, family 4, subfamily f, polypeptide 18)
- Akr1c3 (aldo-keto reductase family 1, member C3)
- Alox5 (arachidonate 5-lipoxygenase)
- Alox15 (arachidonate 15-lipoxygenase)
- Alox12b (arachidonate 12-lipoxygenase, 12R type)
- Cyp2j4 (cytochrome P450, family 2, subfamily j, polypeptide 4)
- Ptges (prostaglandin E synthase)
- Ephx2 (epoxide hydrolase 2)
- Prxl2b (peroxiredoxin like 2B)
- Cbr1 (carbonyl reductase 1)
- Cyp2u1 (cytochrome P450, family 2, subfamily u, polypeptide 1)
- Lta4h (leukotriene A4 hydrolase)
- Alox12 (arachidonate 12-lipoxygenase, 12S type)
- Alox15b (arachidonate 15-lipoxygenase, type B)

Pathway: Carprofen Action Pathway
Identifier: SMP0000694
